T-cell leukemia
Mus musculus, miEAA, MNDR precursor

microRNAs (4):
mmu-mir-19b-2 mmu-mir-20b mmu-mir-106a mmu-mir-92a-2
